Transcription factor: PDX1 (pancreatic and duodenal homeobox 1)
Species: Homo sapiens
Database: ChEA3 tissue library, prostate
Content: genes co-expressed with the factor in samples of this tissue

Co-expressed genes (300):
POLRMTP1 YWHAE CSAG4 NEIL2 MAGEA6 DUSP9 WNT10B GSC MAGEA3 SMKR1 CSAG1 CMBL AIF1L DLAT RMI1 C1QBP FZD9 EEFSEC TAFA4 MESP2 MAGEA2 SFXN1 ODAD3 MRPL37 MPP2
SHMT1 CBY3 RPA1 MAGEA12 STK32C PCCB CS COL26A1 EMC6 RCC1 SMIM45 MRPL45 MBLAC2 YIF1B MAGEA2B ETV2 ABCD1 GABRA5 MDH2 EFNA2 HPR CBX8 FOXRED2 SCML2 RPL22L1
PRDM12 PIGW PRPS1 EN2 RUVBL1 UQCRFS1 SLC39A8 YWHAG MMP15 DLD HTR3A FAM86JP ATP5F1B GTF2A1 F12 ECHS1 ZNF511 ALOX15 FRAT2 CSAG3 IL17D CCDC87 IFNL3P1 AP1S1 GALR2
MIEF1 NUDT16L2P TTLL12 DLL3 EID2 MAGEF1 EID1 MTCH2 LNX2 PIERCE1 ZNF232 LRFN1 GSR NSMCE3 ZP3 MRPL3 MLX ALDH1B1 MRPL57 REPIN1 ALDH18A1 TMEM106C STXBP5L RTN4RL2 R3HCC1
PRR7 PTGES3 SSC4D ACAD9 ZAR1L NCBP2AS2 ATP5MF-PTCD1 DHFR GAMT ELAVL1 PEX5 MARS2 LYSMD2 USP2 AFG3L2 AADAT CBX3 ADCK2 COX5A PODXL2 TMX2 SLC7A1 ABCF3 CKMT1B FAM81A
DDT NUDT19 ARHGEF26 MRM3 ATIC BLMH SMG8 LGI2 PDXP TMEM97 TUBB8B CHPT1 UFSP1 ARHGAP19 MICU2 TAF5 HNRNPF RMDN3 PACSIN1 PTGES3L-AARSD1 CYREN PRKACB LRRC58 LHX2 ISCA1P1
GTF2E1 SLC25A11 COPS3 JPT1 RP11-61N20.3 ZBTB42 CLDN23 RGS9BP GTF3A HSPD1 AIFM1 PIK3R4 TOMM22 CACYBP SEPHS1 GPAM MRPL12 ST20-MTHFS LRFN2 CCDC117 NDUFB4 GAL ATP5F1C SKA3 EIF4H
RFC3 FAM174C CNOT7 GLE1 NXF2B MCAT WNT8B ZNHIT2 SHBG E2F3 STIP1 FARSA C1DP1 UMPS FBXO45 NDUFB10 TCP1 HOXC13 ALKBH5 NOA1 RCC1L ZNF287 DOLK ABCB6 AIMP2
EIF2A CCDC177 FKBPL OSBP HAUS6P3 CCT6A FAM8A1 HSPH1 ZIC5 FOXM1 CDK5 ENDOG TRUB1 PEX12 KIFBP HMX1 SDHAF3 HMBS PFKM TBCCD1 EPHX1 RRAGA ANTKMT TIMMDC1 NDN
SAP18 PRELID1 TIGD3 WRAP53 C6orf120 RP11-60C6.5 DHX36 UBE3C AGK SLC25A15 DDX28 CHCHD10 EEF2 NALF2 ATP4B ACO2 DSCC1 GAGE2E ZDHHC20 IGHV1OR15-6 THAP10 HLTF EPOP MRPL41 ZNF239
ME1 ISOC2 SRP9P1 MRPL58 GGT4P RP11-500M8.7 EIF3J RP11-697E2.12 PNMA6A VAX1 TAF9 RP11-738O11.13 C11orf98 SLC43A1 LMNB1 RNF113A TIMELESS SYCE2 RP11-146E13.5 YARS2 GPI FADS2 MAGEA1 HTR2C CSAG2
CAPRIN1 CLUH NDUFS3 PIK3CB MRPL49 SLC25A10 ISOC1 PAX1 EEF1A2 FUOM POLD2 HNRNPL PNMA3 MTPN CLPP POLR1D GOT1 MTMR6 MRPL15 RDM1 GRK1 ASNSP1 RCN2 RP11-77K12.1 GHITM
